regulation of transferase activity (GO:0051338)
Caenorhabditis elegans, WormEnrichr library GO Biological Process 2018

Set type: genes annotated to a Gene Ontology biological process

Genes (15):
C48D1.1, C50F2.1, F44E5.2, gadr-2, gadr-3, gadr-4, gadr-5, gadr-6, K05C4.9, Y39A1A.17, Y55F3C.9, Y9C9A.13, zeel-1, zer-1, zyg-11
